Trisomy 3 mosaicism
Homo sapiens, Enrichr library Rare Diseases AutoRIF Gene Lists

Set type: genes associated with a disease
Resource: https://amp.pharm.mssm.edu/geneshot/

Genes (99):
ABAT, ACACA, AFP, AGA, AKT3, APOE, AQP11, AQP4, ATM, ATR, BAD, BBS2, BCR, BUB1B, CAST, CCS, CD19, CD38, CD5, CDH1, CECR2, CHAT, CHL1, CIT, CNTN4,
CPM, CRBN, CREBBP, DCX, DYRK1A, EFNB1, EFNB3, EXT1, FGR, FOXL2, FTO, GATA1, GOT1, GRB10, GRIA2, GRIN2A, GSR, HK1, HNF1B, IGF1, IGFBP3, INS, ITPR1, JUNB, KIT,
KLF4, LHX1, LITAF, LRRN1, MAB21L2, MBP, MCC, MECP2, MOS, MYC, MYOM2, NEUROG2, NF1, NLGN2, NUCLEOLIN, PAFAH1B1, PCDH10, PGD, PIP, PMM2, POLE, POU5F1, PRCC, PSEN1, PSEN2,
PTER, RAD51, RBFOX1, REN, RP1, RPA1, RPGRIP1L, SCD, SHOX, SIRPA, SLC6A2, SMS, SNRPN, SOX2, SPINK5, SRC, SRY, SSB, STS, TCF3, TP53, TTK, UBC, UBE3A
